# MP_DELAYED_LIMB_DEVELOPMENT

Organism: Mus musculus
Source: MSigDB 2026.2.Mm, Mammalian Phenotype Ontology

late onset of the induction and/or differentiation of the limbs

Members (7):
Gcn1, Mbd4, Megf8, Ift122, Casc3, Brd7, Por

Exact source: MP:0012531
